Gene set: PVALB+ ZFPM2-AS1+ Layer 5-6 GABAergic Neuron CL0000617
Species: Homo sapiens
Database: Enrichr library Azimuth Cell Types 2021
Set type: marker genes of a cell type
Resource: https://azimuth.hubmapconsortium.org/

Genes (10):
- GRIK2 (glutamate ionotropic receptor kainate type subunit 2)
- LYPD6 (LY6/PLAUR domain containing 6)
- PCDH15 (protocadherin related 15)
- POSTN (periostin)
- PVALB (parvalbumin)
- SEMA6D (semaphorin 6D)
- SULF1 (sulfatase 1)
- TMTC2 (transmembrane O-mannosyltransferase targeting cadherins 2)
- WIF1 (Wnt inhibitory factor 1)
- ZFPM2-AS1 (ZFPM2 antisense RNA 1)
